PD230174
Homo sapiens, Probes & Drugs

Targets (12):
- ALDH1A1 (aldehyde dehydrogenase 1 family member A1): biochemical pActivity 4.45
- ALOX5 (arachidonate 5-lipoxygenase): biochemical pActivity 6.1
- GAA (alpha glucosidase): biochemical pActivity 4.55
- KMT2A (lysine methyltransferase 2A): biochemical pActivity 4.9
- MAPT (microtubule associated protein tau): biochemical pActivity 4.65
- MEN1 (menin 1): biochemical pActivity 4.9
- NFKB1 (nuclear factor kappa B subunit 1): biochemical pActivity 5.6
- NFKB2 (nuclear factor kappa B subunit 2): biochemical pActivity 5.6
- NPC1 (NPC intracellular cholesterol transporter 1): biochemical pActivity 5.65
- RAB9A (RAB9A, member RAS oncogene family): biochemical pActivity 6.0
- RELA (RELA proto-oncogene, NF-kB subunit): biochemical pActivity 5.6
- SMN1 (survival of motor neuron 1, telomeric): biochemical pActivity 5.4
